nucleoside diphosphate catabolic process
Arabidopsis thaliana, Gene Ontology annotations

The chemical reactions and pathways resulting in the breakdown of a nucleoside diphosphate, a compound consisting of a nucleobase linked to a deoxyribose or ribose sugar esterified with diphosphate on the sugar.

Identifier: GO:0009134
Synonyms: nucleoside diphosphate breakdown; nucleoside diphosphate catabolism; nucleoside diphosphate degradation
Parent terms: is a nucleoside diphosphate metabolic process; is a nucleoside phosphate catabolic process
Child terms with annotated genes: purine nucleoside diphosphate catabolic process (58); ribonucleoside diphosphate catabolic process (58)
Aspect: biological process
Evidence codes: IBA biological aspect of ancestor

Genes annotated directly: involved in, IBA (7):
AT4G19180, APY1, AT2G02970, AT1G14240, AT1G14230, APY2, AT1G14250

Further genes annotated to more specific terms (58):
FBA4, AT3G52990, iPGAM1, PFK1, PFK4, HXK2, MEE51, PFK2, PGI1, PFK6, FBA6, PDE345, AT5G63680, HXK1, FBA7, AT1G56190, HXK3, PGK1, HKL3, AT2G36580, AT1G22170, LOS2, AT3G49160, GAPC1, TIM,
PFK3, PFK7, PGM, AT3G55650, AT5G08570, AT5G56350, PKp3, PFK5, AT1G47845, AT4G26390, GAPCP-2, HKL1, ATHXK4, AT1G12000, AT5G42740, ENO1, PGK, AT3G04050, iPGAM2, PKP-ALPHA, GAPC2, TPI, FBA2, FBA8, AT3G55810,
AT1G20950, AT1G76550, PKP-BETA1, GAPCP-1, FBA5, AT3G25960, ENOC, FBA1
